Phenotype: increased reactive oxygen species level during G0
Species: Schizosaccharomyces pombe
Database: PomBase single-locus phenotype annotations
Description: A cell phenotype in which the amount of reactive oxygen species (ROS) measured in a cell is higher than normal when the cell is in G0 phase.
Identifier: FYPO:0003873
Synonyms: increased cellular ROS level during G0; increased reactive oxygen species level during cell quiescence; increased reactive oxygen species level during quiescence
Parent terms: is a altered cellular reactive oxygen species level; is a increased level of substance in cell during G0

Genes whose perturbation gives this phenotype (1):
- rpn12 (proteasome regulatory particle lid subunit RPN12): mts3-1 (unknown, Not assayed or wild type, microscopy) PMID:20133687
